Drug targets in DrugBank (Homo sapiens), drug, status and target genes

Binodenoson (status not stated): ADORA2A
Ciforadenant (status not stated): ADORA2A
Defibrotide (approved): ADORA2A, ADORA2B, ADORA1
Doxofylline (experimental): ADORA2A, PDE2A, ADRB2
Etrumadenant (status not stated): ADORA2A, ADORA2B
Evodenoson (status not stated): ADORA2A
Imaradenant (status not stated): ADORA2A
Inupadenant (status not stated): ADORA2A
Istradefylline (approved): ADORA2A, ADORA1
KW-6356 (experimental): ADORA2A
Mefloquine (approved): ADORA2A
Preladenant (status not stated): ADORA2A
Regadenoson (approved): ADORA2A
Sonedenoson (status not stated): ADORA2A
T-62 (status not stated): ADORA2A
Taminadenant (status not stated): ADORA2A
Tozadenant (status not stated): ADORA2A
UK-432097 (status not stated): ADORA2A
Vipadenant (status not stated): ADORA2A
CVT-6883 (status not stated): ADORA2B
Vidarabine (approved): ADORA2B
Xanthine (experimental): ADORA2B
Adenosine (approved): ADORA3, ADORA2A, ADORA2B, ADORA1
Namodenoson (status not stated): ADORA3
Piclidenoson (status not stated): ADORA3
Sakuranetin (experimental): ADORA3, ADORA2B, ADORA1
Tonapofylline (status not stated): ADORA3, ADORA2A, ADORA2B, ADORA1
4-Methoxyamphetamine (experimental, illicit): ADRA1A, ADRA2A, SLC6A3, MAOB, MAOA, ADRA1D, SLC6A4, SLC18A2
Acepromazine (experimental): ADRA1A, HTR1A, DRD2, HTR2A, DRD1, ADRA1B
Alfuzosin (approved): ADRA1A, ADRA1D, ADRA1B
Apraclonidine (approved): ADRA1A, ADRA2A, ADRA2B
Aranidipine (experimental): ADRA1A, CACNA1F, CACNA1H, CACNA1D, CACNA1C, CACNA1S
Arotinolol (status not stated): ADRA1A, ADRB1, ADRB2
Benzphetamine (approved, illicit): ADRA1A, ADRA2A, SLC6A3, SLC18A2
Bevantolol (experimental): ADRA1A, DRD2, ADRB1, ADRB2
Brexpiprazole (approved): ADRA1A, DRD3, HTR2B, HTR1A, DRD2, HTR7, ADRA1D, HTR2A, ADRA2C, ADRA1B, CHRM1, HRH1
Buspirone (approved): ADRA1A, DRD3, HTR1A, DRD2, DRD4
Cariprazine (approved): ADRA1A, HTR2C, DRD3, HTR2B, HTR1A, DRD2, HTR2A, HRH1
Cirazoline (experimental): ADRA1A, ADRA2A, ADRA1D, ADRA2C, ADRA1B
Clonidine (approved): ADRA1A, ADRA2A, ADRA1D, ADRA2C, ADRA1B, ADRA2B, AOC3
